Organism: Homo sapiens
Source: ChEA3 tissue library, innate immunity
Content: genes co-expressed with the factor in samples of this tissue

Co-expressed genes (298):
SLC12A6 TNFSF14 ARAP3 EGR1 OCSTAMP CASS4 TRIB1 GFOD1 PTPRE ADO LDLRAP1 RAC2 ASAP1 HIVEP3 DOCK5 DUXAP9 CICP16 TGFB1 RP11-392A14.9 PPARGC1B RTN4RL2 BRPF1 SLC9A1 MTATP6P1 ITPRIP
CSF1 SH3BP2 C22orf42 KRT78 RAP1GAP AHCYL1 SERTAD2 PPAN-P2RY11 DCSTAMP RP11-206L10.2 PER2 DIAPH1 OR7E94P RPS6KA1 CMTM1 ERF FAM157A ZDHHC3 ZNF804A AL589743.1 FBXL13 MED12 AC006116.20 CFAP58 MFSD6
MT-CO2 RP11-792A8.1 RP11-1007J8.1 PRAME LRRC28 AC139712.2 RP11-299H22.3 OLIG2 LOXHD1 XKRX ZNF528 STAC2 TUT7 ITGAM SRCAP SLC25A40 PTP4A3 SELENON GALNT12 MT-CYB MT-ND1 MPZ ATP11A SGK1 AL365181.1
IL17RA EGR3 SLC30A3 ZBTB7B TSPAN17 CAPN11 MT-ND2 ZBTB7A FCRLB POLR2J3 PTX4 CARD8 ITGAX TMC6 GJB6 SPN RAD23A ALOX5AP TRERF1 PTPN7 PLEKHF1 CIC ADGRE4P KMT2D CRABP2
ZYX GPAT3 MT-ND4 RBPJ RFLNB EP400 TIE1 SP1 LIMK1 FGFRL1 BTG2 LASP1 CPNE6 MICAL2 EVI2B EP300 VWA8 CCDC88C ST6GALNAC6 PHLDA1 CHST11 RP11-486B10.4 NECAP1 SYF2P2 CLCA4
ZNF646 APOC4-APOC2 KCNH4 ZNF384 GATAD2A TXNDC2 SH3BGRL3 DGKH PPIP5K1 MFN2 MBD1 MTND2P28 SETD1A RP11-274B21.2 HOXA1 FANCE SPDYE16 MEF2D ALG1L13P LPCAT2 MT-ATP6 DUSP7 MLXIPL MZF1 OVOL1
RASAL2 ATP2A3 FBP1 SPDYE5 CITED2 RBPMS2 RNF44 ACP3 CBL UBALD1 SPRY2 ANKRD66 VIT PDE3B MCTP2 KCTD13 ERCC1 CTD-2370N5.3 VAMP7 ABHD2 HBEGF SYVN1 OTUD7B PRAM1 USP2
CBARP MT-CO1 KLHL2 HSD3BP5 TLN1 ZCCHC2 TRIM54 ZNF597 TAOK3 DOT1L USP36 RREB1 SPDYE6 ITGAL RPL28 DCAF8L2 LRRFIP1 ITGA6 MCEMP1 TMEM43 ATG2A MEF2A FBRS TIPE3 RDH13
TMEM52B SLC1A4 SLC25A39P1 KRT79 KRT3 JARID2 KRT80 GABRA4 CMC1 SLC29A1 STK38L PI4KA ZNF697 MPL SUMO2P17 HIC2 TMC8 SPEN DLX3 ABC13-47488600E17.1 TBKBP1 AC006116.13 JUN ATP9B RP11-259G18.2
NFATC3 MAP7 TRPV1 MAP2K7 PURB DOCK3 S1PR3 EPHB6 GP6 MBP RCOR1 TRIM33 FKBP1A SRPRA FAR2 CREB3L2 EVL BAG6 HCFC1 NUDT4 ENOSF1 TATDN2P2 MYRF S100A1 TAFA3
IGFN1 ATXN2L DNAH1 OGG1 ANXA11 WASF2 SUN2 RP11-508N22.9 CTB-75G16.1 AP3D1 CEP85 ARID3B KLF10 HHLA2 BPI ISL2 SPINT1 ADGB LAT GTF2IP12 AK3P5 SYNJ1 GNRHR2P1 ABCB9 RP11-384K6.6
MT-CO3 TMPRSS11CP AC021876.4 RP11-317B3.2 RRN3P2 TIRAP FRY RARG HNRNPA1P68 DUSP6 BRD4 INO80B RNF6 RP11-259G18.3 EGR4 RNPC3 HSD3B1 MOGAT2 LL22NC03-80A10.6 MYH14 CNOT3 CDKN2A CA2

Transcription factor: EGR2 (early growth response 2)
